Organism: Homo sapiens
Source: Enrichr library Rummagene signatures
Set type: gene sets mined from supplementary tables of open-access papers
Resource: https://rummagene.com/

Labelled up (83):
DOCK6 DOK1 DPP9 DRAM1 DSE DTX2 DTX3L DTYMK DUSP1 EDC3 EFCAB14 EFNA1 EGLN2 EIF4EBP1 ELF1 ELK1 EML3 EMX2 ENGASE ENTREP1 EP300 EPB41L5 EPHA2 ESAM EVA1B
EYA2 F11R FAM167B FAM181A FAM43A FAM89A FANCE FAT1 FBH1 FBLN1 FBRS FBXL7 FBXO17 FBXO2 FCGBP FERMT3 FGFR4 FGL2 FKBP14 FLII FLNA FMO2 FOXC1 FOXJ1 FOXN3
FOXO1 FRAT2 FURIN FYCO1 FYN FZD7 FZD9 GADD45G GALM GAREM2 GAS1 GATA2 GATAD2A GCC1 GCK GDF15 GEM GIMAP5 GIMAP8 GJA1 GJA4 GKAP1 GLI2 GNA13 GNAI2
GOLIM4 GPER1 GPR4 GPRC5C MINDY1 NIBAN2 RACK1 TEPSIN

Set: PMC6208860-12035 2018 1036 MOESM1 ESM.docx-1-UP-regulated AD-genes 2
Study: PMC6208860
